Gene list: Norovirus Hu/GII.4/20199/2009/VNM capsid protein VP1 (gene: VP1)
Species: Homo sapiens
Database: Enrichr library Virus-Host PPI P-HIPSTer 2020
Set type: human proteins that interact, or are predicted to interact, with a virus or viral protein
Resource: http://phipster.org/

Genes (57):
KIR3DS1, YWHAG, STAT1, PSMB9, TERF2, FLNA, IGSF8, GRB2, EP300, NPM1, LILRB1, TRIM21, BRCA1, SUMO1, VCAM1, CDK2, APP, ITGA4, ENO1, LILRB2, NFKB1, UBC, RELA, ATM, HLA-A,
YWHAE, THBS1, EZR, ERBB3, PFAS, UBD, ARHGEF4, CSNK2A1, STAT3, AP2A1, SFN, FN1, YWHAH, SQSTM1, PSMB6, B2M, PIK3R1, YWHAB, EGFR, CD8A, YWHAQ, BAG3, CUTA, CTNNB1, YWHAZ,
SRC, MSN, ERBB2, SUMO2, TARS1, LGALS1, TERF1
